Organism: Gallus gallus
Source: Gene Ontology annotations
Aspect: biological process
Evidence codes: IBA biological aspect of ancestor; IEA electronic annotation

Genes annotated directly (3):
- LIMA1 (LIM domain and actin binding 1): involved in, IEA
- PLEKHH2 (pleckstrin homology, MyTH4 and FERM domain containing H2): involved in, IBA; IEA
- SWAP70 (switching B cell complex subunit SWAP70): involved in, IEA

Further genes annotated to more specific terms (26):
ADD1 ADD2 ADD3 CAPG CAPZA1 CAPZA2 CAPZA3 CAPZB FLII GSN HSPB1 LMOD1 LMOD2 LMOD3 SCIN SPTB SPTBN1 SPTBN2 SVIL TMOD1 TMOD2 TMOD3 TMOD4 TWF2 VIL1
VILL

GO term: negative regulation of actin filament depolymerization
Any process that stops, prevents, or reduces the frequency, rate or extent of actin depolymerization.
Identifier: GO:0030835
Synonyms: actin filament stabilization; down regulation of actin filament depolymerization; down-regulation of actin filament depolymerization; downregulation of actin filament depolymerization; negative regulation of actin depolymerization
Parent terms: is a regulation of actin filament depolymerization; is a negative regulation of cytoskeleton organization; is a negative regulation of protein depolymerization; is a negative regulation of supramolecular fiber organization
Regulates: negatively regulates actin filament depolymerization
Child terms with annotated genes: actin filament capping (26)
